Transcription factor: Snai1 (snail family zinc finger 1)
Organism: Mus musculus
Source: TFLink, small-scale evidence

Targets (27):
- Cdh1 (cadherin 1): inferred by curator [TRRUST]; PMID 18618014, 18507000, 12161443, 16377805, 29087512, 17655524 and 15 more
- Cdx2 (caudal type homeobox 2): inferred by curator [TRRUST]; PMID 29087512, 17599044
- Cldn3 (claudin 3): chromatin immunoprecipitation assay, inferred by curator [GTRD, TRRUST]; PMID 19597490, 29087512, 27924024
- Col2a1 (collagen, type II, alpha 1): inferred by curator [TRRUST]; PMID 12917416, 29087512
- Ctnnb1 (catenin beta 1): chromatin immunoprecipitation assay, inferred by curator [GTRD, TRRUST]; PMID 29087512, 27924024, 15790452
- Cxadr (coxsackie virus and adenovirus receptor): chromatin immunoprecipitation assay, inferred by curator [GTRD, TRRUST]; PMID 19597490, 29087512, 27924024
- Fn1 (fibronectin 1): chromatin immunoprecipitation assay, inferred by curator [GTRD, TRRUST]; PMID 27924024, 29087512, 22223884
- Hnf4a (hepatic nuclear factor 4, alpha): inferred by curator [TRRUST]; PMID 29087512, 16826572
- Id1 (inhibitor of DNA binding 1, HLH protein): chromatin immunoprecipitation assay, inferred by curator [GTRD, TRRUST]; PMID 17490644, 29087512, 27924024
- Itgb4 (integrin beta 4): chromatin immunoprecipitation assay, inferred by curator [GTRD, TRRUST]; PMID 29087512, 27924024, 23878399
- Kit (Kit proto-oncogene receptor tyrosine kinase): inferred by curator [TRRUST]; PMID 29087512, 25504116
- Lin28a (lin-28 homolog A): inferred by curator [TRRUST]; PMID 29087512, 25240402
- Llgl2 (LLGL2 scribble cell polarity complex component): chromatin immunoprecipitation assay, inferred by curator [GTRD, TRRUST]; PMID 22580609, 29087512, 27924024
- Mmp15 (matrix metallopeptidase 15): inferred by curator [TRRUST]; PMID 21920357, 29087512
- Mmp2 (matrix metallopeptidase 2): inferred by curator [TRRUST]; PMID 29087512, 16826572
- Nanog (Nanog homeobox): inferred by curator [TRRUST]; PMID 29087512, 25504116
- Nr5a2 (nuclear receptor subfamily 5, group A, member 2): inferred by curator [TRRUST]; PMID 29087512, 25504116
- Ocln (occludin): inferred by curator [TRRUST]; PMID 19597490, 29087512, 15790452
- Phgdh (3-phosphoglycerate dehydrogenase): chromatin immunoprecipitation assay, inferred by curator [GTRD, TRRUST]; PMID 16818638, 29087512, 27924024
- Ptgs2 (prostaglandin-endoperoxide synthase 2): chromatin immunoprecipitation assay, inferred by curator [GTRD, TRRUST]; PMID 23994020, 29087512, 27924024
- Runx2 (runt related transcription factor 2): chromatin immunoprecipitation assay, inferred by curator [GTRD, TRRUST]; PMID 20215006, 29087512, 27924024
- Snai1 (snail family zinc finger 1): chromatin immunoprecipitation assay, inferred by curator [GTRD, TRRUST]; PMID 29087512, 16617148, 27924024
- Tcl1 (T cell lymphoma breakpoint 1): inferred by curator [TRRUST]; PMID 29087512, 25504116
- Tfcp2l1 (transcription factor CP2-like 1): inferred by curator [TRRUST]; PMID 29087512, 25504116
- Thbd (thrombomodulin): chromatin immunoprecipitation assay, inferred by curator [GTRD, TRRUST]; PMID 29087512, 27924024, 20713448
- Tjp1 (tight junction protein 1): chromatin immunoprecipitation assay, inferred by curator [GTRD, TRRUST]; PMID 29087512, 27924024, 15790452
- Trp53 (transformation related protein 53): chromatin immunoprecipitation assay, inferred by curator [GTRD, TRRUST]; PMID 19107228, 29087512, 27924024
